Organism: Gallus gallus
Source: Gene Ontology annotations
Aspect: biological process
Further genes annotated only to more specific terms: 345
Evidence codes: IBA biological aspect of ancestor; IEA electronic annotation

Genes annotated directly (1):
- LTBP2 (latent transforming growth factor beta binding protein 2): involved in, IBA

Genes annotated directly: involved in, IEA (12):
B4GALT7 BASP1 COL5A1 CORO7 HSP90AB1 LMOD2 MYH10 MYH11 MYH9 RAD51B RAD51D XRCC2

GO term: supramolecular fiber organization
A process that is carried out at the cellular level which results in the assembly, arrangement of constituent parts, or disassembly of a supramolecular fiber, a polymer consisting of an indefinite number of protein or protein complex subunits that have polymerised to form a fiber-shaped structure.
Identifier: GO:0097435
Parent terms: is a cellular component organization
Child terms with annotated genes: actin filament organization (188); microtubule depolymerization (13); myofibril assembly (49); myosin filament organization (5); cytoplasmic microtubule organization (43); intermediate filament organization (44); microtubule polymerization (31); elastic fiber assembly (3); microfibril assembly (1); fibronectin fibril organization (1); amyloid fibril formation (7)
